# Osteoclastogenesis

Organism: Homo sapiens
Source: miEAA, TAM Function precursor

microRNAs (6):
- hsa-mir-34a
- hsa-mir-9-2
- hsa-mir-9-3
- hsa-mir-9-1
- hsa-mir-181a-2
- hsa-mir-181a-1
